Transcription factor: ZSCAN23 (zinc finger and SCAN domain containing 23)
Species: Homo sapiens
Database: TFLink, small- and large-scale evidence

Targets (67):
- CEP95 (centrosomal protein 95)
- ZNF335 (zinc finger protein 335)
- EGLN2 (egl-9 family hypoxia inducible factor 2)
- TMEM101 (transmembrane protein 101)
- JOSD1 (Josephin domain containing 1)
- PPP2R5C (protein phosphatase 2 regulatory subunit B'gamma)
- CTNNB1 (catenin beta 1)
- MRPL39 (mitochondrial ribosomal protein L39)
- PCID2 (PCI domain containing 2)
- DNAH2 (dynein axonemal heavy chain 2)
- ITGB3BP (integrin subunit beta 3 binding protein)
- TMEM255A (transmembrane protein 255A)
- ZNF629 (zinc finger protein 629)
- DDX5 (DEAD-box helicase 5)
- MRPS31 (mitochondrial ribosomal protein S31)
- LAMP1 (lysosome associated membrane protein 1)
- SMARCD2 (SWI/SNF related BAF chromatin remodeling complex subunit D2)
- CCT6B (chaperonin containing TCP1 subunit 6B)
- GXYLT2 (glucoside xylosyltransferase 2)
- MVK (mevalonate kinase)
- TMEM248 (transmembrane protein 248)
- BRWD1 (bromodomain and WD repeat domain containing 1)
- NCAM1 (neural cell adhesion molecule 1)
- MCM7 (minichromosome maintenance complex component 7)
- TMEM242 (transmembrane protein 242)
- XKR8 (XK related 8)
- ARVCF (ARVCF delta catenin family member)
- GBA1 (glucosylceramidase beta 1)
- SPAG4 (sperm associated antigen 4)
- ENPP3 (ectonucleotide pyrophosphatase/phosphodiesterase 3)
- LRP6 (LDL receptor related protein 6)
- ANKRD54 (ankyrin repeat domain 54)
- CPSF2 (cleavage and polyadenylation specific factor 2)
- ASCC1 (activating signal cointegrator 1 complex subunit 1)
- LY6K (lymphocyte antigen 6 family member K)
- TBPL1 (TATA-box binding protein like 1)
- NDUFB1 (NADH:ubiquinone oxidoreductase subunit B1)
- EBF1 (EBF transcription factor 1)
- VPS51 (VPS51 subunit of GARP complex)
- NR2F1 (nuclear receptor subfamily 2 group F member 1)
- SMG7 (SMG7 nonsense mediated mRNA decay factor)
- ATP6V0E1 (ATPase H+ transporting V0 subunit e1)
- BCL11B (BCL11 transcription factor B)
- ZCCHC24 (zinc finger CCHC-type containing 24)
- DRG2 (developmentally regulated GTP binding protein 2)
- CCDC192 (coiled-coil domain containing 192)
- HEXIM1 (HEXIM P-TEFb complex subunit 1)
- IGF1R (insulin like growth factor 1 receptor)
- ARF6 (ARF GTPase 6)
- STAT6 (signal transducer and activator of transcription 6)
- APOO (apolipoprotein O)
- SLC39A3 (solute carrier family 39 member 3)
- CUL4A (cullin 4A)
- SLC3A2 (solute carrier family 3 member 2)
- TMEM259 (transmembrane protein 259)
- MTF2 (metal response element binding transcription factor 2)
- GADD45B (growth arrest and DNA damage inducible beta)
- EFCAB7 (EF-hand calcium binding domain 7)
- SSBP2 (single stranded DNA binding protein 2)
- MED23 (mediator complex subunit 23)
- COQ3 (coenzyme Q3, methyltransferase)
- ZNF839 (zinc finger protein 839)
- STX6 (syntaxin 6)
- MMAB (metabolism of cobalamin associated B)
- FTCD (formimidoyltransferase cyclodeaminase)
- WDR11 (WD repeat domain 11)
- CASC3 (CASC3 exon junction complex subunit)
